# urotensin II receptor activity

Organism: Sus scrofa
Source: Gene Ontology annotations
Aspect: molecular function
Evidence codes: IBA biological aspect of ancestor; IEA electronic annotation

Combining with urotensin II to initiate a change in cell activity.

Genes annotated directly (1):
- UTS2R (urotensin 2 receptor): enables, IEA; IBA

Identifier: GO:0001604
Parent terms: is a G protein-coupled peptide receptor activity
